microRNA set: WDFY3-AS2
Species: Homo sapiens
Database: miEAA, NPInter mature

microRNAs (4):
- hsa-miR-22-3p
- hsa-miR-31-5p
- hsa-miR-335-3p
- hsa-miR-506-3p
